# nicotinate phosphoribosyltransferase activity

Organism: Bos taurus
Source: Gene Ontology annotations
Aspect: molecular function
Evidence codes: IBA biological aspect of ancestor; IEA electronic annotation; ISS sequence or structural similarity

Catalysis of the reaction: nicotinate + 5-phospho-alpha-D-ribose 1-diphosphate + ATP + H2O = nicotinate beta-D-ribonucleotide + ADP + phosphate + diphosphate.

Genes annotated directly (1):
- NAPRT (nicotinate phosphoribosyltransferase): enables, IEA; ISS; IBA

Identifier: GO:0004516
Parent terms: is a ligase activity, forming carbon-nitrogen bonds
